Gene list: 15531917-Table2
Species: Homo sapiens
Database: Harmonizome dataset GeneSigDB Published Gene Signatures
Study: PMID:15531917
Link: http://genesigdb.org/genesigdb/signaturedetail.jsp?signatureId=15531917-Table2
Set type: PubMedID
Association: gene-PubMedID associations by PubMedID of publication reporting gene signature
Measurement: association by data aggregation

Genes (25):
- CENPF (centromere protein F)
- HAT1 (histone acetyltransferase 1)
- TACC1 (transforming acidic coiled-coil containing protein 1)
- KPNA2 (karyopherin subunit alpha 2)
- KIF2C (kinesin family member 2C)
- RAD54L (RAD54 like)
- HTT (huntingtin)
- KPNB1 (karyopherin subunit beta 1)
- CASP10 (caspase 10)
- CDCA3 (cell division cycle associated 3)
- G3BP2 (G3BP stress granule assembly factor 2)
- RBBP6 (RB binding protein 6, ubiquitin ligase)
- RFC3 (replication factor C subunit 3)
- CENPA (centromere protein A)
- CCNA1 (cyclin A1)
- STAT4 (signal transducer and activator of transcription 4)
- IFI16 (interferon gamma inducible protein 16)
- TTK (TTK protein kinase)
- CDK1 (cyclin dependent kinase 1)
- MKI67 (marker of proliferation Ki-67)
- RFC4 (replication factor C subunit 4)
- NCAPH (non-SMC condensin I complex subunit H)
- PCGF3 (polycomb group ring finger 3)
- NSD2 (nuclear receptor binding SET domain protein 2)
- NUSAP1 (nucleolar and spindle associated protein 1)
